RNA endonuclease activity producing 5'-phosphomonoesters, hydrolytic mechanism
Sus scrofa, Gene Ontology annotations

Catalysis of the hydrolysis of ester linkages within ribonucleic acids by creating internal breaks to yield 5'-phosphomonoesters.

Identifier: GO:0016891
Synonyms: endoribonuclease activity, producing 5'-phosphomonoesters
Parent terms: is a RNA endonuclease activity; is a hydrolase activity, acting on ester bonds
Child terms with annotated genes: RNA-DNA hybrid ribonuclease activity (7); ribonuclease III activity (3); ribonuclease P activity (12); RNA lariat debranching enzyme activity (1); 3'-tRNA processing endoribonuclease activity (2); endoribonuclease activity, cleaving siRNA-paired mRNA (1); phosphodiesterase decapping endonuclease activity (2)
Aspect: molecular function
Evidence codes: IBA biological aspect of ancestor; IEA electronic annotation

Genes annotated directly (5):
- AGO2 (argonaute RISC catalytic component 2): enables, IEA
- DICER1 (dicer 1, ribonuclease III): enables, IEA
- ELAC1 (elaC ribonuclease Z 1): enables, IEA
- ENDOV (endonuclease V): enables, IBA; IEA
- PLD6 (phospholipase D family member 6): enables, IBA

Further genes annotated to more specific terms (25):
- Sus scrofa (pig) Nuclear RNase P (ENSSSCG00000021726.3)
- MRPL44 (mitochondrial ribosomal protein L44)
- POP5 (POP5 homolog, ribonuclease P/MRP subunit)
- FEN1 (flap structure-specific endonuclease 1)
- RPP30 (ribonuclease P/MRP subunit p30)
- RNASEH2A (ribonuclease H2 subunit A)
- POP4 (POP4 homolog, ribonuclease P/MRP subunit)
- DBR1 (debranching RNA lariats 1)
- PRORP (protein only RNase P catalytic subunit)
- A0A5G2RLT5
- Sus scrofa (pig) Nuclear RNase P (multiple genes)
- Sus scrofa (pig) Nuclear RNase P (ENSSSCG00000020439.2)
- NUDT16 (nudix hydrolase 16)
- RPP38 (ribonuclease P/MRP subunit p38)
- A0A287A0G8
- POP7 (POP7 homolog, ribonuclease P/MRP subunit)
- RNASEH1 (ribonuclease H1)
- RPP21 (ribonuclease P/MRP subunit p21)
- DROSHA (drosha ribonuclease III)
- ELAC2 (elaC ribonuclease Z 2)
- F8S321
- POP1 (POP1 homolog, ribonuclease P/MRP subunit)
- NYNRIN (NYN domain and retroviral integrase containing)
- RPP25 (ribonuclease P and MRP subunit p25)
- NUDT12 (nudix hydrolase 12)
